# L-tryptophan catabolic process

Organism: Bos taurus
Source: Gene Ontology annotations
Aspect: biological process
Evidence codes: IBA biological aspect of ancestor; IEA electronic annotation; ISS sequence or structural similarity

The chemical reactions and pathways resulting in the breakdown of L-tryptophan.

Genes annotated directly (4):
- IDO2 (indoleamine 2,3-dioxygenase 2): involved in, IEA; IBA
- KYNU (kynureninase): involved in, IEA; IBA
- TDO2 (tryptophan 2,3-dioxygenase): involved in, IEA; ISS; IBA
- AFMID (arylformamidase): involved in, IEA; IBA

Genes annotated directly: involved in, IEA (5):
ACMSD HAAO IDO1 IL4I1 KMO

Identifier: GO:0006569
Synonyms: tryptophan breakdown; tryptophan catabolism; tryptophan degradation
Parent terms: is a amino acid catabolic process; is a aromatic amino acid catabolic process; is a indole-containing compound catabolic process; is a proteinogenic amino acid catabolic process
